Organism: Arabidopsis thaliana
Source: miEAA, miRBase Family precursor

microRNAs (3):
ath-MIR160a, ath-MIR160b, ath-MIR160c

microRNA set: MIR160
